DisGeNET
Organism: Homo sapiens
Source: Enrichr
Each entry lists genes associated with a disease.

IL6, LAMP2, SBDS, SELE, DECR1 (Myocardial necrosis)
MSRA, CRP, SERPINE1, AGT, THBS2, DECR1 (Myocardial rupture)
ABCG8, PCSK9, LDLRAP1, ABCG5, LDLR, APOB (Myocardial steatosis)
MECP2, SYNGAP1, SLC25A22, SLC6A1, SIK1, DHFR (Myoclonus, Eyelid)
DES, NOTCH3, NTRK3, PDGFRB, S100A1, VIM, S100B (Myofibromatosis)
BIN1, SPEG, TTN, TTN-AS1, AMPH, DNM2 (Myopathy, Centronuclear, Autosomal Recessive)
ACVR1, NOG, USP6, BGLAP, SDC2, NR0B2, PTPN6, ADAMTS7 (Myositis Ossificans)
IL1RN, IGHG2, IGHG1, IGKC, TARS1 (Myositis, Focal)
IL1RN, IGHG2, IGHG1, IGKC, TARS1 (Myositis, Infectious)
IL1RN, IGHG2, IGHG1, IGKC, TARS1 (Myositis, Proliferative)
DMPK, CLC, LDB3, SCN4A, CIC, CLCN1 (Myotonia Congenita)
USP14, LDHA, TGFB2, IRF4, QTRT1, SCN4A, TRBV5-7 (Myotonia Fluctuans (disorder))
MBNL1, HSPG2, DMPK, MAPT, CNBP, SCN4A, CLCN1 (Myotonic Disorders)
LMNA, FKRP, CHKB, B4GAT1, ITGA7, FKTN, MTM1, LARGE1 (Myotubular (centronuclear) myopathy)
NR4A3, CDKN2A, CD6, CDKN2B, CDK2, CHN1, EWSR1 (Myxoid chondrosarcoma)
BMP4, TGFB2, SMN1, SMN2, TAB2, AGT (Myxoid transformation of mitral valve)
FGF8, VIM, OGA, VGLL3, CD68, TGFBR3 (Myxoinflammatory fibroblastic sarcoma)
CYB5R3, PDP1, LPL, PPARG, APOE, DLD (NADH cytochrome B5 reductase deficiency)
FZD1, FZD6, LMX1B, FZD5, TBC1D24 (NAIL DISORDER, NONSYNDROMIC CONGENITAL, 9)
INVS, NPHP1, NEK8, ANKS6, CEP83, NPHP3, NPHP4, TTC21B (NEPHRONOPHTHISIS 2)
NUP205, NUP93, WT1, NPHS1, ACTN4, NPHS2, XPO5 (NEPHROTIC SYNDROME, STEROID-RESISTANT, AUTOSOMAL RECESSIVE)
LMNA, ROBO3, BANF1, NFKB1, ZMPSTE24 (NESTOR-GUILLERMO PROGERIA SYNDROME)
VANGL2, VANGL1, CELSR1, PARD3, SCRIB, DACT1 (NEURAL TUBE DEFECTS, SUSCEPTIBILITY TO)
PTPN11, HRAS, KRAS, SHOC2, RAF1, SOS1 (NOONAN SYNDROME 3)
NHSL1, RAI2, CDKL5, PPEF1, ITGB6, NHS (Nance-Horan syndrome)
CCN2, IRF5, CAV1, CCR6, KIAA0319L, HLA-DRB1 (Narrow foramen obturatorium)
COL2A1, NANS, SEC23A, RPS6KA3, EIF2AK3, ZBTB20, MATN3 (Narrow iliac wings)
PRRX1, TCOF1, POLR1C, POLR1D, TWIST1, OTX2, FGFR3, FGFR2 (Narrow internal auditory canal)
LMNA, NRAS, ZNF592, ALDH18A1, PYCR1, WDR73, ZMPSTE24 (Narrow nasal ridge)
POR, IDUA, BMPER, BGN, PTH1R, PCNT, RSPRY1, FGFR2 (Narrow pelvis bone)
DDRGK1, PRKAR1A, PDE4D, LTBP3, CHST3, RMRP (Narrow vertebral interpedicular distance)
TRBV20OR9-2, NCAM1, NOS1, NOS2, PDLIM7 (Nasal and nasal-type NK/T-cell lymphoma)
DDC, GJA1, IL13, ANKH, FGFR1, BTK, ODAD3 (Nasal congestion (finding))
DDC, GJA1, ANKH, NPY, FGFR1, ODAD3 (Nasal obstruction present finding)
ERCC1, AKT1, MIR98, PDK1, EZH2 (Nasopharyngeal cancer recurrent)
CALCA, DKK1, FKBP5, COMT, TAC1 (Neck Pain)
KISS1, NR5A1, GHRH, TACR3, GNRHR, KISS1R, CSHL1, GNRH1 (Necrosis of pituitary gland (postpartum))
PREP, MPO, PRTN3, HLA-DRB1, WG (Necrotizing vasculitis)
ACTA1, TPM3, TPM1, NEB, KLHL40, TTN (Nemaline Myopathy, Autosomal Recessive)
KBTBD13, ACTA1, TPM3, TPM2, NEB, KLHL41, MYPN (Nemaline Myopathy, Childhood Onset)
